Disease: Autosomal dominant mitochondrial myopathy with exercise intolerance
Species: Homo sapiens
Database: Orphanet rare diseases and associated genes
Description: A rare mitochondrial oxidative phosphorylation disorder due to nuclear DNA anomalies characterized by onset of slowly progressive proximal lower limb weakness and exercise intolerance in the first decade of life, followed by weakness of neck flexor, shoulder, and distal leg muscles. Facial muscles become involved still later in the disease course. Additional manifestations are restrictive pulmonary function and short stature. Laboratory studies reveal lactic acidemia and increased serum creatine kinase.
Identifier: ORPHA:457050
Parent terms: is a Mitochondrial oxidative phosphorylation disorder with no known mechanism; is a Neurometabolic disease; is a Mitochondrial myopathy

Associated genes (1):
- CHCHD10 (coiled-coil-helix-coiled-coil-helix domain containing 10): disease-causing germline mutation(s), PMID:25193783
